PMC9528698-NIHMS1835045-supplement-Supp Table 11 12.xlsx-TTN control-Gene TTN
Homo sapiens, Enrichr library Rummagene kinases

Study: PMC9528698
Set type: gene sets mined from supplementary tables of open-access papers
Resource: https://rummagene.com/

Genes (440):
SORT1 RPGRIP1L NUP62CL WASHC2C PIK3R1 TFB2M PLA2G5 KLHL3 MTM1 JAK2 IFT54 MYOZ2 SRCIN1 VPS41 MIER3 HBA1 SLC11A2 TMEM71 CHST10 PTCH1 ATG2B SHC4 CPED1 TMTC1 HSPH1
ALDOB RBL2 SHQ1 MAOA SESN1 FAM186A CEP43 LGI4 MAEL TPST2 FAM221A RRAS2 SLC25A29 HBA2 MAP3K3 ZDHHC21 FMO4 ZMAT1 ZYG11B MATN2 SLC16A9 MPP4 PEBP4 FAM241A HEBP2
ECHDC3 TMEM139 ATP2C1 CEP44 RASAL2 CHD1L SETDB2 KIAA1217 SPI1 UGCG SMOC2 CAT FAM204A ZNF471 DHRS11 BBOF1 CCDC25 KCNJ3 CYP2U1 KHDC1 HBD RAPGEF3 RMDN2 ARHGAP42 LIAS
MCMDC2 TPST1 DHFR2 XPR1 ATOH8 USP53 WASHC2A PRIMPOL SLC25A28 SIRT5 SLC46A3 CC2D2A RASSF4 ACKR4 SLC66A2 RAD21 PAFAH2 SLC35G1 TUB SPINK1 HYAL4 PDCD4 ZUP1 RERGL PNMT
CASD1 EPHA7 PWWP3B PANK1 CHST3 CDKL5 SLC7A8 SLC38A6 MPHOSPH6 B3GALNT2 CFAP70 NPR3 EPB41L4B UTP23 ADAM22 SUGT1 SULT1C3 NSUN2 EIF4E3 PARVA WDR35 PEX1 C6 APPL2 PCSK5
ARRDC3 TBC1D1 SLC16A12 ZNF518A DHFR YEATS4 ATOSA LDLRAD4 TERF2 HBB CCDC146 ATAD2 PTPN11 NPPB EXOC6 SYN3 KCTD1 FAN1 WDCP FGL2 ZC3H8 NAA16 TUBE1 SLC24A5 SLC6A6
KHDC1L MED14 RIMOC1 PRDM4 TIMMDC1 PGM3 PPP2CB NUDT6 NFKBIA AK4P3 TCAIM UST RBKS IPO11 SHROOM3 LAS1L SMC6 SPRED2 MTFR1 MTURN NEK3 PHF21B FKBP5 MOAP1 IPO8
GEMIN8 MIS12 KATNIP ETV5 OSBPL11 NAAA RASSF9 CCDC24 POLR3F SLC9B1 SLC49A4 RPGR ABAT LMLN LMOD1 GLRB CCDC122 TAF11 PARP8 NNT PHLDA1 NNAT OGT HBP1 NMNAT3
PIK3IP1 SHOC1 RHBDL2 HLF OSBPL6 DHRS3 HMGN2 TPP2 PGAP2 CNST GPCPD1 MLF1 RTTN PIK3C3 GIN1 ANKRA2 UBR4 DSC1 PDE7A NCKIPSD MTMR14 HEPH CLHC1 EAF2 NFE2L1
NPL ZNF189 ACE2 MEAF6 RORA NCBP3 BCL2 MADD NEURL1B ABCG2 RIDA KCNAB2 LMO7 SEL1L GREB1L DYNC1I1 TCAP PLCE1 INTS3 EIF4EBP2 ACTR6 TXLNB CCDC6 LTBP1 INTS13
SLC25A27 SLC25A30 FAM161A FNDC3B AIG1 ASNSD1 TSSK3 PSTK PTPN14 VCL BRCA1 MED30 WDPCP PIP4P2 SMAD9 ACAA2 ALG13 SLC4A7 HACL1 ERI2 CDC37L1 LTN1 MSH3 SGTB ZNF106
TBPL1 RAB11FIP1 CCND1 JARID2 SLAIN2 CCNB1IP1 OSER1 STAT4 BICD1 FREM2 HDDC2 SPEF2 UPP1 HMGN1 PDLIM1 TDRD9 BLMH PSMD8 PDZD2 UNC80 ZDHHC18 TRUB1 RNF146 GREB1 RHOBTB1
STRADB LIN7A SOS2 EXOG RPS6KA2 RANBP17 DDX60 CBFB MFAP3 AGPAT5 CAST DCBLD2 RMND5A ATG4C TRNP1 DAAM2 OSBPL1A ILDR2 GEN1 CFAP58 ERAP1 ACSS3 MIPEP WASF3 GPR137C
SCGB3A2 KIAA0825 RCN2 SLC25A5 CCDC93 CCDC7 IMPA1 TMEM8B TRAK2 SLC1A3 ANTXR2 ATPSCKMT GDAP1L1 AK4 ERN1 GPR173 APC ARHGAP24 FASTKD1 SLX4IP SLC5A1 CYP2J2 MAP2 LCA5L ADI1
ZSCAN20 MRPS31 XKR9 SLC25A32 IKZF2 COX10 BAIAP2 PREP SULT1C4 CCDC39 RBBP7 HDAC7 SYDE2 KLHL36 B3GALT5 MTRF1 ZNF827 PPWD1 MAP9 KCNMB2 LEPR CDC14A RSRP1 ERCC4 COLQ
INTU CFAP69 COPS7B PHYHD1 BTBD8 TMEM185A EHHADH FAM227B URB1 ZBTB16 PHKA2 VWA5B1 TFDP2 CHKA PAQR3 NHLRC3 FOXO3 GUF1 PRICKLE2 EXOSC9 CCDC82 YWHAG HEG1 COTL1 CASQ2
PTPRM DUSP11 CYLD CFAP221 ZSCAN30 C1QTNF7 SYNE2 TTLL7 TBC1D32 TACR1 ARHGAP26 C5AR1 DOCK5 GXYLT1 DNAI7 BRD8 PTPN3 FLACC1 PUS10 DPYSL2 LCN12 PTPN1 RNF217 ELOVL6 ELMOD2
SMCR8 CYP46A1 FGFR1OP2 CLEC16A OGDHL CEP95 MBOAT2 XPO1 PKD2 LPIN1 NBN ERCC6 AKTIP NSDHL CACTIN
